# eukaryotic translation initiation factor 2B complex

Organism: Macaca mulatta
Source: Gene Ontology annotations
Aspect: cellular component
Evidence codes: IBA biological aspect of ancestor; IEA electronic annotation

A multisubunit guanine nucleotide exchange factor which catalyzes the exchange of GDP bound to initiation factor eIF2 for GTP, generating active eIF2-GTP. In humans, it is composed of five subunits, alpha, beta, delta, gamma and epsilon.

Genes annotated directly (5):
- EIF2B2 (eukaryotic translation initiation factor 2B subunit beta): part of, IBA; IEA
- EIF2B5 (eukaryotic translation initiation factor 2B subunit epsilon): part of, IBA; IEA
- EIF2B1 (eukaryotic translation initiation factor 2B subunit alpha): part of, IEA; IBA
- EIF2B3 (eukaryotic translation initiation factor 2B subunit gamma): part of, IEA; IBA
- EIF2B4 (eukaryotic translation initiation factor 2B subunit delta): part of, IEA; IBA

Identifier: GO:0005851
Synonyms: eIF-2B; eif2B
Parent terms: is a guanyl-nucleotide exchange factor complex; part of cytoplasm
